Organism: Homo sapiens
Source: Human Reference Atlas ASCT+B tables
Organ: lung

Gene markers (6):
PTPRC C1orf162 CD53 FCER1G CLEC7A CORO1A

Protein markers (5):
- CCR3 (C-C motif chemokine receptor 3)
- ENPP3 (ectonucleotide pyrophosphatase/phosphodiesterase 3)
- FCER1A (Fc epsilon receptor Ia)
- IL3RA (interleukin 3 receptor subunit alpha)
- PTPRC (protein tyrosine phosphatase receptor type C)

Cell type: basophil, lung
Located in: immune system of respiratory tract
